Transcription factor: ZNF74 (zinc finger protein 74)
Species: Homo sapiens
Database: ChEA3 tissue library, cervix
Content: genes co-expressed with the factor in samples of this tissue

Co-expressed genes (300):
PDCD11, PATZ1, ABCA3, EIF2B4, DEPDC5, EZH1, FBXO17, HCN4, PHLPP2, ZFYVE27, ZNF446, INO80, MPP3, ARHGEF4, LRRC37A4P, P2RX6, UTP20, HERC2P9, MDN1, THOC5, TRMU, SYT17, TANC1, TRIM27, CENPV,
HERC2P3, SARM1, NUP98, VN2R10P, ZNF584, SLC46A1, SVEP1, WDR45, HERC2P2, ZNF324, SPIN3, SMG1P2, KRT8P39, CPLANE1, THPO, POLR3H, RP11-75A9.3, SEMA6D, OGDHL, DGCR6, GPR135, ESYT3, USP9X, PPM1L, ME3,
SPECC1L, MYO19, AHCTF1, KCNK5, SMG1P3, CHRD, TENM3, GYG2, CNNM1, DNAJC17, HUWE1, SPIN2A, MGA, MACF1, WDR33, AKAP10, RRP12, TMEM44, YY1P1, OTUD3, DGCR8, ELAC2, UBR4, USP54, ZNF195,
ATR, PHF12, PRTG, AC093838.4, PPRC1, SF3B3, FBXO46, ACAD9, ZBTB40, NIPA1, KRT18P15, ATP11A, KIAA0753, SNX18P1Y, ZNF696, MARCHF6, TTC19, SNTB1, KLHL22, HERC2, PHYHIP, ACACA, NDST2, PHB1P9, PCNX1,
SLF2, RYKP1, EIF4A1P8, IMPDH1P4, SLC38A2, TUBGCP5, CACNB1, RBM22P4, RBM39, INSR, SLC29A2, MICAL3, EIF5P2, PALD1, USP11, DRG2, MTHFD1L, SMG1, RIF1, TFRC, CNTNAP4, CCDC14, VPS13C, CNTROB, ERCC3,
ITFG2, RP11-506H20.2, ZXDC, PHB1P12, SMG1P5, DIS3L, FAN1, ASXL1, VCL, MTG1, WNT10B, CDAN1, FAAH2, KNOP1P2, CLDN20, SYBU, TBX1, AC005042.2, DZIP1L, CEP85, HDHD5, CCNL2, NOP56, CDRT4, NCOR1,
AL589743.1, TAMM41, ANAPC1, RP11-472I20.6, AKR7A2P1, NAA25, ZNF202, NF1, RHBDD3, CHD6, AP000769.1, CCNT2, YARS2, POLR3A, KIF7, RP11-497H16.5, DPH7, EFCAB13, SMG1P4, WDR27, LRRC37A17P, RP11-30L15.4, DDX31, BIRC6, SGSM2,
WDR75, TICRR, SLC45A4, TYSND1, MCM9, MYBBP1A, DLG5, MTHFD1P1, FAM156A, AL356585.1, AL356585.2, TAS2R19, PICK1, ARHGEF28, SCML2, OBSL1, ZNF740, TAS2R31, SESN2, GNL3L, SMG1P1, MID1IP1, IFT140, AP000347.2, DDX55,
GTPBP2, STIM1, RRAGB, TOP3A, TATDN2P2, ZZEF1, PPP2R3B, PNPLA3, DPF2, LRP2, HERC1, GRIK5, ZNF48, RP11-115A14.1, IVD, USP43, RP11-39E3.5, TAS2R30, HECTD4, RALGAPA1, ENOSF1, IQCB1, KRT8P50, IDE, SPRN,
SPTBN1, CREBZF, OGT, PHAF1, TRIM66, SLC16A13, GOLGA8B, RPL18P13, PPIL2, XPO5, HPS4, CTPS1, NAP1L4, SPG11, ANKRD18A, RAF1, DDX12P, ENO1P3, MARCKSL1P1, LDHAL6B, PARP6, YY2, RP11-173G21.1, RP11-603K19.1, MOV10,
TYRO3P, PLEKHG1, ALG10, ANKS3, CRIM1, HEATR1, SMG1P6, RCC2P4, RP11-491H9.3, PMS1, RPSAP13, TRMT2A, TNPO1P1, ZBTB37, DCAF13P3, NOP2, MAN2A2, LRRC37A2, CH17-431G21.1, MMS19, CES3, NCR3LG1, SULT4A1, RP11-680L20.1, RP11-508N12.3,
CEMIP2, GSTM3P2, SLC41A3, SMG1P7, ICE1, FHDC1, EIF3FP1, TERT, AC138969.4, GALT, SLC12A4, ARHGAP39, BTN2A3P, BTAF1, ALPK2, DDHD1, POLQ, NCBP3, GBA2, POTEI, TAS2R14, KCTD9P1, PHKA2, FAM219B, ZNF343
